Organism: Homo sapiens
Source: Harmonizome dataset HMDB Metabolites of Enzymes
Set type: metabolite
Association: protein-metabolite associations by manual literature curation
Measurement: association by literature curation

Genes (30):
APOC2, CEL, CES1, CPT1A, CPT1B, CPT2, DGAT1, DGAT2, GPAT3, LIPA, LIPC, LIPE, LIPF, LIPG, LPL, MGLL, MOGAT1, MOGAT2, MOGAT3, MTTP, P4HB, PLB1, PLIN4, PNLIP, PNLIPRP1,
PNLIPRP2, PNLIPRP3, PNPLA2, PNPLA3, PNPLA4

Set: TG(18:0/18:1(9Z)/20:4(5Z,8Z,11Z,14Z))[iso6]
Link: http://www.hmdb.ca/metabolites/HMDB05406
